# WAY-600820

Organism: Homo sapiens
Source: Probes & Drugs

Targets (6):
- SMN1 (survival of motor neuron 1, telomeric): biochemical pActivity 4.95
- ALDH1A1 (aldehyde dehydrogenase 1 family member A1): biochemical pActivity 4.45
- KDM4E (lysine demethylase 4E): biochemical pActivity 4.45
- NPC1 (NPC intracellular cholesterol transporter 1): biochemical pActivity 5.35
- RORC (RAR related orphan receptor C): biochemical pActivity 4.7
- RAB9A (RAB9A, member RAS oncogene family): biochemical pActivity 5.7
